Gene set: CAS-1
Species: Homo sapiens
Database: Harmonizome dataset COSMIC Cell Line Gene Mutation Profiles
Set type: cell line
Association: gene-cell line associations by mutation of gene in cell line
Measurement: gene mutation by data aggregation

Genes (386):
AARSD1, ABCA12, ABCA2, ABLIM3, ACAN, ADAM19, ADAMDEC1, ADAMTSL2, ADCY10, ADGRD1, ADGRV1, ADH1B, ADTRP, AKAP1, AKAP3, AKAP7, ALDH5A1, ALPK3, ANKUB1, AP1AR, APOL5, ARAP2, ARID1B, ARMC7, ARMCX1,
ASB10, ASB15, ASB16, ASCL3, ASPHD2, ASXL3, ATG9B, ATP13A5, ATP6V1C1, ATP9A, BBOX1, BCAR1, BIN2, BIRC6, BORCS5, BPIFC, BRMS1L, BTBD8, BTLA, C8B, CALHM2, CAMK1D, CBLB, CBR1, CCDC141,
CCDC60, CCDC8, CCNF, CCPG1, CCT8L2, CDHR4, CDYL, CDYL2, CEACAM3, CEP290, CES1, CFHR5, CHD5, CLASP1, CNOT3, CNTNAP3, COASY, COG5, COG6, COL11A2, COL20A1, COL21A1, CPM, CPT1A, CRHBP,
CROT, CSMD1, CSPG4, CSTF2T, CYCS, CYP27A1, DCDC1, DCP1A, DDX31, DICER1, DIS3L2, DLC1, DLX5, DNAH10, DNAH17, DNAH8, DOK6, DOP1B, DRC11, DSC1, DSC3, DTWD2, DVL2, DYSF, ECT2,
ECT2L, EFCAB11, EML5, ENAH, EPB41L4B, ERN2, ESPL1, ETV5, FAM120B, FAM47C, FAT1, FER1L6, FHIP1B, FHIP2A, FICD, FIG4, FLG, FLG2, FOXM1, FRAS1, FRMD7, FRYL, FUBP1, GAA, GABBR2,
GABRR2, GALNT15, GCN1, GDPD4, GDPD5, GFRA2, GIGYF2, GIMAP7, GLI3, GOSR2, GP5, GPR141, GPR84, GRIN2C, HAUS8, HECW1, HERC2, HLA-C, HSPA1L, HSPH1, ICE1, ICOS, IGDCC3, IGSF3, INSC,
IPO4, IRF8, KAT6B, KCNJ12, KCNQ2, KERA, KIAA1671, KIR2DL3, KIR3DL3, KRTAP4-12, L1TD1, LAIR2, LAMA2, LAPTM4A, LIPA, LIPH, LRBA, LRP1B, LRP2, LZTS3, MAGI1, MAML1, MAN2C1, MAP2K2, MAP2K7,
MAP3K2, MAP3K20, MAP3K6, MARK3, MARS2, MBTPS2, MCHR1, MCM5, MCM9, MCTP2, MDGA2, MED12L, MME, MOB3C, MPRIP, MUC16, MUC2, MUC20, MYLK, MYO16, MYO18B, MYO1D, MYO5B, MYOM3, N4BP1,
NACA, NALCN, NAMPTP1, NAT10, NAV2, NDUFV3, NEB, NLRP14, NOL11, NOTCH3, NPSR1, NRDC, NRIP1, NTRK3, NUMBL, OBSCN, OGN, OR10J1, OR2L3, OR2M2, OR2T10, OR2T4, OR5D13, OR8B3, OR8B4,
OTOF, PAPOLA, PAPPA2, PARP14, PCDHA1, PCDHB10, PCDHB15, PCDHGA6, PCLO, PDIA5, PDZK1IP1, PHKG2, PHLPP2, PIBF1, PIK3R3, PIP5K1A, PITRM1, PKD1, PKHD1, PKHD1L1, PKMYT1, PLD2, PLEC, PLPP2, PLXNA1,
PLXNA4, PMS1, PNLIP, PNMA5, PNPLA5, POLR3G, POM121L12, POTEH, PPIG, PRAG1, PRAME, PREPL, PRSS38, PRUNE2, PTEN, PTGES3L, PTGES3L-AARSD1, PTPRA, PTPRG, PTPRM, PTPRN, PYROXD2, RAB11FIP5, RAB3IP, RAD54L,
RASSF9, RBBP6, RBL1, RBM12, RBM6, RGS3, RIC8A, RINT1, RIOK1, RNF19A, ROBO1, RUSC1, RYR3, SCYL3, SERPINB3, SET, SETD6, SFTPA1, SGCE, SH2D4A, SH3TC2, SHB, SHE, SIGLEC15, SIPA1L2,
SIRPD, SLA2, SLC10A2, SLC25A31, SLC25A35, SLC38A10, SLC52A2, SLFN11, SLIT2, SNUPN, SOS1, SOX11, SPATC1, SPATS2, SPC25, SPEF2, ST18, ST8SIA2, STAB1, STAT5A, SUPT6H, SYBU, SYCP2L, SYF2, SYNGR4,
TAF1C, TBC1D8B, TBCK, TBX18, TECTA, TENM1, TENM4, TEPSIN, TEX11, TINAG, TLN2, TMEM270, TMPRSS15, TNXB, TOX, TP53, TP73, TPSB2, TREML1, TRIM9, TRMT10C, TRPM3, TSKS, TSPY2, TTC38,
TTC4, TTF2, TTI1, TTK, TTN, TUT4, UBAC2, UBC, UBE2E1, UBE2S, UGT3A2, UNC93B6, USP47, VPS13C, VPS50, VSTM2B, VWF, WASHC2C, WDR41, XYLT1, ZFAT, ZFHX3, ZFPM2, ZMYND10, ZNF286A,
ZNF347, ZNF35, ZNF365, ZNF443, ZNF445, ZNF687, ZNF701, ZNF79, ZNF804B, ZSCAN32, ZSWIM6
